Organism: Mus musculus
Source: CellMarker 2.0
Tissue: Brain
Condition: normal

Marker genes (10):
- PDGFRα: experiment (PMID 33714029)
- Opalin (oligodendrocytic myelin paranodal and inner loop protein): experiment (PMID 31411560)
- Gst-π: experiment (PMID 31092737)
- Mal (myelin and lymphocyte protein, T cell differentiation protein): experiment (PMID 33484631)
- Prg2 (proteoglycan 2, bone marrow): reported as MBP; experiment (PMID 33243861)
- Mbp (myelin basic protein): experiment (PMID 31411560, 33484631)
- Apc (APC, WNT signaling pathway regulator): reported as CC1; experiment (PMID 34165804)
- Olig1 (oligodendrocyte transcription factor 1): experiment (PMID 31411560)
- Mog (myelin oligodendrocyte glycoprotein): experiment (PMID 31411560)
- GSTπ: experiment (PMID 33714029)

Cell type: Mature oligodendrocyte, Brain
Papers: Gene suppressing therapy for Pelizaeus-Merzbacher disease using artificial microRNA. JCI insight 2019 (PMID 31092737) | Molecular and anatomical organization of the dorsal raphe nucleus. eLife 2019 (PMID 31411560) | In vivo Perturb-Seq reveals neuronal and glial abnormalities associated with autism risk genes. Science (New York, N.Y.) 2020 (PMID 33243861) | Changes in genome architecture and transcriptional dynamics progress independently of sensory experience during post-natal brain development. Cell 2021 (PMID 33484631) | Identification of novel myelin repair drugs by modulation of oligodendroglial differentiation competence. EBioMedicine 2021 (PMID 33714029) | Large-scale electron microscopic volume imaging of interfascicular oligodendrocytes in the mouse corpus callosum. Glia 2021 (PMID 34165804)
